# 14722241-Table1a

Organism: Homo sapiens
Source: Harmonizome dataset GeneSigDB Published Gene Signatures
Set type: PubMedID
Association: gene-PubMedID associations by PubMedID of publication reporting gene signature
Measurement: association by data aggregation

Genes (43):
- MMP14 (matrix metallopeptidase 14)
- ETV5 (ETS variant transcription factor 5)
- MAPK3 (mitogen-activated protein kinase 3)
- ZNF222 (zinc finger protein 222)
- HSD17B6 (hydroxysteroid 17-beta dehydrogenase 6)
- MLF2 (myeloid leukemia factor 2)
- POLR2C (RNA polymerase II subunit C)
- ITGB4 (integrin subunit beta 4)
- CHD3 (chromodomain helicase DNA binding protein 3)
- FASTK (Fas activated serine/threonine kinase)
- RAB3A (RAB3A, member RAS oncogene family)
- CDK4 (cyclin dependent kinase 4)
- ITGA6 (integrin subunit alpha 6)
- EIF3H (eukaryotic translation initiation factor 3 subunit H)
- AR (androgen receptor)
- PIM3 (Pim-3 proto-oncogene, serine/threonine kinase)
- GRK6 (G protein-coupled receptor kinase 6)
- CR1 (complement C3b/C4b receptor 1 (Knops blood group))
- GABBR1 (gamma-aminobutyric acid type B receptor subunit 1)
- TOP1 (DNA topoisomerase I)
- BLTP2 (bridge-like lipid transfer protein family member 2)
- GNA11 (G protein subunit alpha 11)
- AKR1B10 (aldo-keto reductase family 1 member B10)
- TOP2A (DNA topoisomerase II alpha)
- QARS
- ERG (ETS transcription factor ERG)
- ZNF177 (zinc finger protein 177)
- VEGFB (vascular endothelial growth factor B)
- AXL (AXL receptor tyrosine kinase)
- ATP1B2 (ATPase Na+/K+ transporting subunit beta 2)
- ELOB (elongin B)
- OGDH (oxoglutarate dehydrogenase)
- ADGRB3 (adhesion G protein-coupled receptor B3)
- LTBP3 (latent transforming growth factor beta binding protein 3)
- PPP1R3A (protein phosphatase 1 regulatory subunit 3A)
- CLIC1 (CLIC family member 1)
- YPEL1 (yippee like 1)
- CD81 (CD81 molecule)
- HGSNAT (heparan-alpha-glucosaminide N-acetyltransferase)
- RIMS2 (regulating synaptic membrane exocytosis 2)
- TESK1 (testis associated actin remodelling kinase 1)
- IGFBP4 (insulin like growth factor binding protein 4)
- IGDCC3 (immunoglobulin superfamily DCC subclass member 3)

Study: PMID:14722241
Link: http://genesigdb.org/genesigdb/signaturedetail.jsp?signatureId=14722241-Table1a
